# CBF2

Organism: Saccharomyces cerevisiae
Source: YeastEnrichr library GO Biological Process 2018
Set type: genes annotated to a Gene Ontology biological process

Genes (12):
ATG5 ATG7 ATG8 ATG9 CEP3 HRR25 SGT1 SKP1 SPR3 VAC8 VPS34 YPT1
